# Neoplasms, Experimental

Organism: Homo sapiens
Source: Harmonizome dataset DisGeNET Gene-Phenotype Associations
Set type: phenotype
Association: gene-phenotype associations curated from genetic association studies
Measurement: genetic association by data aggregation from genome-wide association and other genetic association studies

Genes (75):
- IL12B (interleukin 12B)
- S100A6 (S100 calcium binding protein A6)
- SPARC (secreted protein acidic and cysteine rich)
- TP53 (tumor protein p53)
- ENO2 (enolase 2)
- LECT2 (leukocyte cell derived chemotaxin 2)
- BSG (basigin (Ok blood group))
- SCO2 (synthesis of cytochrome C oxidase 2)
- AXL (AXL receptor tyrosine kinase)
- TYMP (thymidine phosphorylase)
- F2R (coagulation factor II thrombin receptor)
- KRAS (KRas proto-oncogene, GTPase)
- MAPK3 (mitogen-activated protein kinase 3)
- EPAS1 (endothelial PAS domain protein 1)
- KIF11 (kinesin family member 11)
- PUF60 (poly(U) binding splicing factor 60)
- CCND1 (cyclin D1)
- MUC1 (mucin 1, cell surface associated)
- TP63 (tumor protein p63)
- NRAS (NRAS proto-oncogene, GTPase)
- SPP1 (secreted phosphoprotein 1)
- ERBB2 (erb-b2 receptor tyrosine kinase 2)
- STAT3 (signal transducer and activator of transcription 3)
- LDHA (lactate dehydrogenase A)
- HRH2 (histamine receptor H2)
- PDPN (podoplanin)
- IL2 (interleukin 2)
- KPNA2 (karyopherin subunit alpha 2)
- IL18 (interleukin 18)
- NQO1 (NAD(P)H quinone dehydrogenase 1)
- FLT4 (fms related receptor tyrosine kinase 4)
- PRNP (prion protein (Kanno blood group))
- BRAF (B-Raf proto-oncogene, serine/threonine kinase)
- MAPK7 (mitogen-activated protein kinase 7)
- FLT3 (fms related receptor tyrosine kinase 3)
- SULF2 (sulfatase 2)
- HGF (hepatocyte growth factor)
- TNFSF10 (TNF superfamily member 10)
- NTSR1 (neurotensin receptor 1)
- EIF3B (eukaryotic translation initiation factor 3 subunit B)
- POLR1H (RNA polymerase I subunit H)
- URI1 (URI1 prefoldin like chaperone)
- KDR (kinase insert domain receptor)
- DNLZ (DNL-type zinc finger)
- IL24 (interleukin 24)
- IFNG (interferon gamma)
- RELA (RELA proto-oncogene, NF-kB subunit)
- TOB1 (transducer of ERBB2, 1)
- NTS (neurotensin)
- ABL1 (ABL proto-oncogene 1, non-receptor tyrosine kinase)
- TXN (thioredoxin)
- VEGFA (vascular endothelial growth factor A)
- HIF1A (hypoxia inducible factor 1 subunit alpha)
- AFP (alpha fetoprotein)
- L1CAM (L1 cell adhesion molecule)
- CDK4 (cyclin dependent kinase 4)
- HRAS (HRas proto-oncogene, GTPase)
- IL12A (interleukin 12A)
- ARL6IP5 (ARF like GTPase 6 interacting protein 5)
- VCAN (versican)
- CRTC1 (CREB regulated transcription coactivator 1)
- HPSE (heparanase)
- TNF (tumor necrosis factor)
- RB1 (RB transcriptional corepressor 1)
- ARNT (aryl hydrocarbon receptor nuclear translocator)
- ABCB1 (ATP binding cassette subfamily B member 1)
- EPCAM (epithelial cell adhesion molecule)
- COL18A1 (collagen type XVIII alpha 1 chain)
- BCR (BCR activator of RhoGEF and GTPase)
- CDH1 (cadherin 1)
- STIM1 (stromal interaction molecule 1)
- AHR (aryl hydrocarbon receptor)
- PCNA (proliferating cell nuclear antigen)
- ERGIC3 (ERGIC and golgi 3)
- IFNB1 (interferon beta 1)

Link: https://www.disgenet.org/browser/0/1/0/C0027659
